ZNF16 (Homo sapiens): relations recorded in curated interaction databases

ZNF16 interacts with ACSL6 (IntAct) [PMID 21874239]; ACTA1 (IntAct) [PMID 21874239]; ANOS1 (BioGRID) [PMID 33961781]; AQP1 (IntAct/BioGRID) [PMID 32296183]; ATP5ME (IntAct) [PMID 21874239]; CBX3 (IntAct) [PMID 21888893]; CEACAM8 (IntAct) [PMID 21874239]; CIAO2B (IntAct) [PMID 21874239]; COL1A1 (IntAct) [PMID 21874239]; COL1A2 (IntAct) [PMID 21874239]; DDX39A (BioGRID) [PMID 32393512]; DEFA1 (IntAct) [PMID 21874239]; DEFA1B (IntAct) [PMID 21874239]; DNAJB1 (IntAct) [PMID 21874239]; DYNC1H1 (IntAct) [PMID 21874239]; EEF1A1 (IntAct) [PMID 21874239]; ENO1 (IntAct) [PMID 21874239]; EPB42 (IntAct) [PMID 21874239]; ESR2 (BioGRID) [PMID 29509190]; FABP4 (IntAct) [PMID 21874239]; FAIM (IntAct/BioGRID) [PMID 32296183]; FHL1 (IntAct) [PMID 21874239]; GMPS (IntAct) [PMID 21874239]; GORAB (IntAct/BioGRID) [PMID 21988832]; H1-1 (BioGRID) [PMID 33961781].
ZNF16 interacts with H1-4 (IntAct/BioGRID) [PMID 28514442, 33961781]; HSPA8 (IntAct) [PMID 21874239]; INCA1 (IntAct) [PMID 21874239]; LIN28A (BioGRID) [PMID 33961781]; MT-ND4 (IntAct) [PMID 21874239]; MT2A (IntAct) [PMID 21874239]; NOP53 (IntAct/BioGRID) [PMID 28514442, 33961781]; NPM1 (BioGRID) [PMID 33961781]; NPM3 (BioGRID) [PMID 33961781]; PFN1 (IntAct) [PMID 21874239]; PPAN (IntAct/BioGRID) [PMID 28514442, 33961781]; PRKRA (BioGRID) [PMID 33961781]; PRNP (BioGRID) [PMID 36543142]; RARA (BioGRID) [PMID 33961781]; RNF151 (BioGRID) [PMID 33961781]; RNF4 (BioGRID) [PMID 29180619]; RPL12 (IntAct) [PMID 21874239]; RPL13 (BioGRID) [PMID 33961781]; RPL14 (BioGRID) [PMID 33961781]; RPL19 (BioGRID) [PMID 33961781]; RPL3 (BioGRID) [PMID 33961781]; RPL31 (BioGRID) [PMID 33961781]; RPL36 (BioGRID) [PMID 33961781]; RPL7A (BioGRID) [PMID 33961781]; RPS19 (BioGRID) [PMID 33961781].
ZNF16 interacts with RPSA (BioGRID) [PMID 33961781]; RSL1D1 (BioGRID) [PMID 33961781]; S100A8 (IntAct) [PMID 21874239]; SRSF1 (BioGRID) [PMID 33961781]; STING1 (IntAct) [PMID 21874239]; SURF6 (BioGRID) [PMID 33961781]; SVIL (IntAct) [PMID 21874239]; THAP3 (BioGRID) [PMID 33961781]; UBA52 (IntAct) [PMID 21874239]; ZBTB47 (IntAct/BioGRID) [PMID 32296183]; ZCCHC17 (IntAct/BioGRID) [PMID 32296183]; ZNF101 (IntAct/BioGRID) [PMID 25416956]; ZNF467 (BioGRID) [PMID 33961781]; ZNF7 (IntAct) [PMID 21874239]; ZXDC (IntAct) [PMID 21874239].